Phenotype: dilated heart left atrium
Species: Mus musculus
Database: Mouse Genome Informatics, Mammalian Phenotype annotations of single-gene genotypes
Description: the luminal space of the left upper chamber of the heart is increased in volume or area, usually with an increase in contained fluid
Identifier: MP:0004063
Synonyms: cardiac left atrial dilation; cardiac left atrium dilation; dilated cardiac left atria; dilated cardiac left atrium; dilated heart left atria; heart left atrial dilation
Parent terms: is a dilated heart atrium; is a abnormal heart left atrium morphology

Genes whose perturbation gives this phenotype (5):
- Mybpc3 (myosin binding protein C, cardiac): Mybpc3<tm1Jse>/Mybpc3<tm1Jse> PMID:10545522; Mybpc3<tm1.1Jse>/Mybpc3<tm1.1Jse> PMID:10545522
- Nebl (nebulette): Nebl<tm1.1Epu>/Nebl<tm1.1Epu> PMID:33861145
- Nkx2-5 (NK2 homeobox 5): Nkx2-5<tm4Rph>/Nkx2-5<+> PMID:15843414
- Speg (SPEG complex locus): Speg<tm1Mkap>/Speg<tm1Mkap> PMID:19118250
- Tbx20 (T-box 20): Tbx20<tm1.1Rph>/Tbx20<+> PMID:15843414
